Disease: autosomal recessive cutis laxa type IIB
Species: Caenorhabditis elegans
Database: Alliance of Genome Resources disease annotations
Description: A cutis laxa characterized by progeroid features that has material basis in homozygous or compound heterozygous mutation in the PYCR1 gene on chromosome 17q25.3.
Identifier: DOID:0070137
Synonyms: ARCL2B; ARCL2, progeroid type; autosomal recessive cutis laxa type 2B; cutis laxa with progeroid features
Parent terms: is a autosomal recessive cutis laxa type II classic type
Evidence codes: IEA electronic annotation

Associated genes (1):
- pycr-1 (Pyrroline-5-carboxylate reductase): implicated via orthology, IEA based on PYCR1 (Hsa), pycr1a (Dre)
